adult antennal lobe
Drosophila melanogaster, FlyBase phenotype annotations (phenotypic class, or the anatomical structure affected)

The adult antennal lobe is a bilaterally paired synaptic neuropil domain of the deutocerebrum lying in front of the protocerebral synaptic neuropil domains. It is divided into approximately 50 glomeruli and is clearly separated from adjacent neuropil domains by an extensive glial sheath. The two antennal lobes are connected by the antennal commissure and receive olfactory receptor neuron axons from the antennal nerve and subesophageal tract. It is also connected to the antennal lobe tracts and the broad root.

Identifier: FBbt:00007401
Synonyms: adult olfactory lobe; AL
Parent terms: is a antennal lobe; part of adult deutocerebrum
Child terms with annotated genes: adult antennal lobe glomerulus (30)

Genes whose perturbation gives this phenotype (7):
- Wnt5 (Wnt oncogene analog 5): Wnt5<Gal4> PMID:25378162; Wnt5<400> PMID:17934456; Wnt5<400> (somatic clone) PMID:17934456
- drl (derailed): drl<2> PMID:17934456
- milt (milton): milt<33-853> (somatic clone) PMID:23314018
- Pink1 (PTEN-induced putative kinase 1): Pink1<B9> PMID:25340511; Pink1<B9> PMID:24009736
- CG8004 (uncharacterized protein): Mtx2<1> (pharate adult stage) PMID:39657051
- PRL-1 (PRL-1 phosphatase): PRL-1<2> PMID:31048465
- Nrg (Neuroglian): Nrg<ibx> PMID:16268990

Further genes annotated to more specific terms (29):
mam, Drl-2, dati, TkR99D, Ir64a, GluClalpha, robo3, tup, kug, lwr, msi, vvl, CadN, Atg1, acj6, gig, Chi, drpr, Dscam1, lz, Ir76b, ct, Bacc, fru, velo,
robo2, dock, nub, Sumo
